Organism: Homo sapiens
Source: CellMarker 2.0
Tissue: Rectum
Condition: normal

Marker genes (7):
- CST3 (cystatin C): experiment (PMID 33359089)
- CXCL2 (C-X-C motif chemokine ligand 2): experiment (PMID 33359089)
- CXCL8 (C-X-C motif chemokine ligand 8): reported as IL8; experiment (PMID 33359089)
- IL1B (interleukin 1 beta): experiment (PMID 33359089)
- IL1RN (interleukin 1 receptor antagonist): experiment (PMID 33359089)
- LYZ (lysozyme): experiment (PMID 33359089)
- S100A8 (S100 calcium binding protein A8): experiment (PMID 33359089)

Cell type: Macrophage, Rectum
Cell Ontology: CL:0000235
Papers: Single-Cell Transcriptional Survey of Ileal-Anal Pouch Immune Cells From Ulcerative Colitis Patients. Gastroenterology 2020 (PMID 33359089)
